Organism: Drosophila melanogaster
Source: Alliance of Genome Resources curated wild-type expression

Genes expressed here (1):
- fru (fruitless): (adult stage, immunohistochemistry) PMID:24440391

Structure: adult fruitless aDT7 neuron
Adult fruitless neuron with its cell body located medial ventral to the antennal lobe (Yu et al., 2010). It projects through the esophageal foramen posteriorly then forms axonal arbors in the anterior dorsal region of the ipsilateral lobula (Yu et al., 2010). There is also arborization in the posterior brain (Yu et al., 2010). It develops from the BAmv2 (PSa1) neuroblast (Ito et al., 2013).
Identifier: FBbt:00110541
Synonyms: aDT7 neuron; fru-aDT7
Parent terms: is a supraesophageal ganglion neuron; is a fruitless expressing neuron; is a adult PSa1 lineage neuron
